PTB domain binding
Homo sapiens, Gene Ontology annotations

Binding to a phosphotyrosine-binding (PTB) Binding to a phosphotyrosine-bindin domain.

Identifier: GO:0051425
Synonyms: phosphotyrosine-interacting domain binding
Parent terms: is a protein domain specific binding
Aspect: molecular function
Evidence codes: IEA electronic annotation; IPI physical interaction

Genes annotated directly (3):
- NUP62 (nucleoporin 62): enables, IEA
- APP (amyloid beta precursor protein): enables, IPI with LDLRAP1 PMID:12805363
- INSR (insulin receptor): enables, IPI with SHC1 PMID:7559478
